Organism: Xenopus laevis
Source: Alliance of Genome Resources disease annotations
Evidence codes: IEA electronic annotation

Associated genes (145):
- ptpn22.L (protein tyrosine phosphatase non-receptor type 22 L homeolog): implicated via orthology, IEA based on PTPN22 (Hsa)
- cd40.L (CD40 molecule, TNF receptor superfamily member 5 L homeolog): implicated via orthology, IEA based on CD40 (Hsa)
- gstm1.S (glutathione S-transferase mu 1 S homeolog): implicated via orthology, IEA based on GSTM1 (Hsa)
- esr2.L (estrogen receptor 2 L homeolog): implicated via orthology, IEA based on ESR2 (Hsa)
- tnf.L (tumor necrosis factor L homeolog): implicated via orthology, IEA based on TNF (Hsa)
- pdgfb.S (platelet derived growth factor subunit B S homeolog): marker via orthology, IEA based on PDGFB (Hsa)
- igf2.L (insulin like growth factor 2 L homeolog): marker via orthology, IEA based on IGF2 (Hsa)
- foxo3.S (forkhead box O3 S homeolog): marker via orthology, IEA based on FOXO3 (Hsa)
- c3.L (complement C3 L homeolog): marker via orthology, IEA based on C3 (Hsa)
- cast.L (calpastatin L homeolog): implicated via orthology, IEA based on CAST (Hsa)
- mbd2.L (methyl-CpG binding domain protein 2 L homeolog): marker via orthology, IEA based on MBD2 (Hsa)
- casp7.S (caspase 7 S homeolog): marker via orthology, IEA based on CASP7 (Hsa)
- adipoq.S (adiponectin, C1Q and collagen domain containing S homeolog): marker via orthology, IEA based on ADIPOQ (Hsa)
- hgf.S (hepatocyte growth factor S homeolog): marker via orthology, IEA based on HGF (Hsa)
- hspd1.L (heat shock protein family D (Hsp60) member 1 L homeolog): marker via orthology, IEA based on HSPD1 (Hsa)
- clec16a.L (C-type lectin domain family 16 member A L homeolog): implicated via orthology, IEA based on CLEC16A (Hsa)
- hspa4.S (heat shock protein family A (Hsp70) member 4 S homeolog): marker via orthology, IEA based on HSPA4 (Hsa)
- grk6.S (G protein-coupled receptor kinase 6 S homeolog): marker via orthology, IEA based on GRK6 (Hsa)
- grk5.L (G protein-coupled receptor kinase 5 L homeolog): marker via orthology, IEA based on GRK5 (Hsa)
- crp.2.S (C-reactive protein, pentraxin-related, gene 2 S homeolog): marker via orthology, IEA based on CRP (Hsa)
- pla2g7.L (phospholipase A2 group VII L homeolog): marker via orthology, IEA based on PLA2G7 (Hsa)
- tap2.L (transporter 2, ATP-binding cassette, sub-family B (MDR/TAP) L homeolog): implicated via orthology, IEA based on TAP2 (Hsa)
- ifng.L (interferon gamma L homeolog): implicated via orthology, IEA based on IFNG (Hsa)
- adamts5.L (ADAM metallopeptidase with thrombospondin type 1 motif 5 L homeolog): marker via orthology, IEA based on ADAMTS5 (Hsa)
- cast.S (calpastatin S homeolog): implicated via orthology, IEA based on CAST (Hsa)
- esco2.S (establishment of sister chromatid cohesion N-acetyltransferase 2 S homeolog): marker via orthology, IEA based on ESCO2 (Hsa)
- ptgs2.L (prostaglandin-endoperoxide synthase 2 L homeolog): implicated via orthology, IEA based on PTGS2 (Hsa)
- vegfa.L (vascular endothelial growth factor A L homeolog): marker via orthology, IEA based on VEGFA (Hsa)
- kif5a.S (kinesin family member 5A S homeolog): implicated via orthology, IEA based on KIF5A (Hsa)
- hspd1.S (heat shock protein family D (Hsp60) member 1 S homeolog): marker via orthology, IEA based on HSPD1 (Hsa)
- grk5.S (G protein-coupled receptor kinase 5 S homeolog): marker via orthology, IEA based on GRK5 (Hsa)
- il1b.L (interleukin 1 beta L homeolog): marker via orthology, IEA based on IL1B (Hsa)
- adipoq.L (adiponectin, C1Q and collagen domain containing L homeolog): marker via orthology, IEA based on ADIPOQ (Hsa)
- syvn1.L (synoviolin 1 L homeolog): implicated via orthology, IEA based on SYVN1 (Hsa)
- dnmt1.L (DNA methyltransferase 1 L homeolog): marker via orthology, IEA based on DNMT1 (Hsa)
- cxcr3.S (C-X-C motif chemokine receptor 3 S homeolog): marker via orthology, IEA based on CXCR3 (Hsa)
- mmp3.L (matrix metallopeptidase 3 L homeolog): marker via orthology, IEA based on MMP3 (Hsa)
- apoa4.S (apolipoprotein A4 S homeolog): marker via orthology, IEA based on APOA4 (Hsa)
- mmp1.S (matrix metallopeptidase 1 S homeolog): marker via orthology, IEA based on MMP1 (Hsa)
- adamts4.L (ADAM metallopeptidase with thrombospondin type 1 motif 4 L homeolog): marker via orthology, IEA based on ADAMTS4 (Hsa)
- mmp9.2.L (matrix metallopeptidase 9 gene 2 L homeolog): marker via orthology, IEA based on MMP9 (Hsa)
- hspa9.S (heat shock protein family A (Hsp70) member 9 S homeolog): marker via orthology, IEA based on HSPA9 (Hsa)
- vegfa.S (vascular endothelial growth factor A S homeolog): marker via orthology, IEA based on VEGFA (Hsa)
- hgf.L (hepatocyte growth factor L homeolog): marker via orthology, IEA based on HGF (Hsa)
- oprm1.S (opioid receptor, mu 1 S homeolog): implicated via orthology, IEA based on OPRM1 (Hsa)
- mmp8.L (matrix metallopeptidase 8 L homeolog): marker via orthology, IEA based on MMP8 (Hsa)
- irf5.L (interferon regulatory factor 5 L homeolog): implicated via orthology, IEA based on IRF5 (Hsa)
- vim.2.L (vimentin, gene 2 L homeolog): implicated via orthology, IEA based on VIM (Hsa)
- kat2b.S (K(lysine) acetyltransferase 2B S homeolog): marker via orthology, IEA based on KAT2B (Hsa)
- igf2.S (insulin like growth factor 2 S homeolog): marker via orthology, IEA based on IGF2 (Hsa)
- slc22a4.L (solute carrier family 22 (organic cation/zwitterion transporter), member 4 L homeolog): implicated via orthology, IEA based on SLC22A4 (Hsa)
- lrrk2.L (leucine-rich repeat kinase 2 L homeolog): marker via orthology, IEA based on LRRK2 (Hsa)
- gstt1.L (glutathione S-transferase theta 1 L homeolog): implicated via orthology, IEA based on GSTT1 (Hsa)
- ncf4.S (neutrophil cytosolic factor 4 S homeolog): implicated via orthology, IEA based on NCF4 (Hsa)
- tab2.L (TGF-beta activated kinase 1 (MAP3K7) binding protein 2 L homeolog): marker via orthology, IEA based on TAB2 (Hsa)
- kat2b.L (K(lysine) acetyltransferase 2B L homeolog): marker via orthology, IEA based on KAT2B (Hsa)
- gc.S (group-specific component (vitamin D binding protein) S homeolog): marker via orthology, IEA based on GC (Hsa)
- ciita.L (class II, major histocompatibility complex, transactivator L homeolog): implicated via orthology, IEA based on CIITA (Hsa)
- hspa9.L (heat shock protein family A (Hsp70) member 9 L homeolog): marker via orthology, IEA based on HSPA9 (Hsa)
- esco2.L (establishment of sister chromatid cohesion N-acetyltransferase 2 L homeolog): marker via orthology, IEA based on ESCO2 (Hsa)
- mmp9.S (matrix metallopeptidase 9 gene 1 S homeolog): marker via orthology, IEA based on MMP9 (Hsa)
- cd40.S (CD40 molecule, TNF receptor superfamily member 5 S homeolog): implicated via orthology, IEA based on CD40 (Hsa)
- syvn1.S (synoviolin 1 S homeolog): implicated via orthology, IEA based on SYVN1 (Hsa)
- ncf4.L (neutrophil cytosolic factor 4 L homeolog): implicated via orthology, IEA based on NCF4 (Hsa)
- c3.S (complement C3 S homeolog): marker via orthology, IEA based on C3 (Hsa)
- ifng.S (interferon gamma S homeolog): implicated via orthology, IEA based on IFNG (Hsa)
- slc11a1.L (solute carrier family 11 member 1 L homeolog): implicated via orthology, IEA based on SLC11A1 (Hsa)
- mthfr.L (methylenetetrahydrofolate reductase (NAD(P)H) L homeolog): implicated via orthology, IEA based on MTHFR (Hsa)
- tab3.L (TGF-beta activated kinase 1 (MAP3K7) binding protein 3 L homeolog): marker via orthology, IEA based on TAB3 (Hsa)
- hspa5.L (heat shock protein family A (Hsp70) member 5 L homeolog): marker via orthology, IEA based on HSPA5 (Hsa)
- mmp1.L (matrix metallopeptidase 1 L homeolog): marker via orthology, IEA based on MMP1 (Hsa)
- crp.4.L (C-reactive protein, pentraxin-related, gene 4 L homeolog): marker via orthology, IEA based on CRP (Hsa)
- hif1a.L (hypoxia inducible factor 1 subunit alpha L homeolog): marker via orthology, IEA based on HIF1A (Hsa)
- pdgfb.L (platelet derived growth factor subunit B L homeolog): marker via orthology, IEA based on PDGFB (Hsa)
- il10.S (interleukin 10 S homeolog): implicated via orthology, IEA based on IL10 (Hsa)
- casp7.L (caspase 7 L homeolog): marker via orthology, IEA based on CASP7 (Hsa)
- foxo3.L (forkhead box O3 L homeolog): marker via orthology, IEA based on FOXO3 (Hsa)
- cd28.L (CD28 molecule L homeolog): marker via orthology, IEA based on CD28 (Hsa)
- ccn1.S (cellular communication network factor 1 S homeolog): marker via orthology, IEA based on CCN1 (Hsa)
- hspa5.S (heat shock protein family A (Hsp70) member 5 S homeolog): marker via orthology, IEA based on HSPA5 (Hsa)
- dnmt1.S (DNA methyltransferase 1 S homeolog): marker via orthology, IEA based on DNMT1 (Hsa)
- acan.S (aggrecan S homeolog): marker via orthology, IEA based on ACAN (Hsa)
- acan.L (aggrecan L homeolog): marker via orthology, IEA based on ACAN (Hsa)
- il4r.L (interleukin 4 receptor L homeolog): implicated via orthology, IEA based on IL4R (Hsa)
- mbd4.L (methyl-CpG binding domain 4, DNA glycosylase L homeolog): implicated via orthology, IEA based on MBD4 (Hsa)
- hspa4.L (heat shock protein family A (Hsp70) member 4 L homeolog): marker via orthology, IEA based on HSPA4 (Hsa)
- pik3r1.S (phosphoinositide-3-kinase regulatory subunit 1 S homeolog): marker via orthology, IEA based on PIK3R1 (Hsa)
- cebpb.L (CCAAT enhancer binding protein beta L homeolog): marker via orthology, IEA based on CEBPB (Hsa)
- edn1.S (endothelin 1 S homeolog): implicated via orthology, IEA based on EDN1 (Hsa)
- adamts4.S (ADAM metallopeptidase with thrombospondin type 1 motif 4 S homeolog): marker via orthology, IEA based on ADAMTS4 (Hsa)
- ca2.L (carbonic anhydrase 2 L homeolog): implicated via orthology, IEA based on CA2 (Hsa)
- tnf.S (tumor necrosis factor S homeolog): implicated via orthology, IEA based on TNF (Hsa)
- cd28.S (CD28 molecule S homeolog): marker via orthology, IEA based on CD28 (Hsa)
- mbd2.S (methyl-CpG binding domain protein 2 S homeolog): marker via orthology, IEA based on MBD2 (Hsa)
- apoa4.L (apolipoprotein A4 L homeolog): marker via orthology, IEA based on APOA4 (Hsa)
- nfkbil1.L (NFKB inhibitor like 1 L homeolog): implicated via orthology, IEA based on NFKBIL1 (Hsa)
- itpa.L (inosine triphosphatase L homeolog): implicated via orthology, IEA based on ITPA (Hsa)
- itpa.S (inosine triphosphatase S homeolog): implicated via orthology, IEA based on ITPA (Hsa)
- il4r.S (interleukin 4 receptor S homeolog): implicated via orthology, IEA based on IL4R (Hsa)
- mmp8.S (matrix metallopeptidase 8 S homeolog): marker via orthology, IEA based on MMP8 (Hsa)
- hspb1.S (heat shock protein family B (small) member 1 S homeolog): marker via orthology, IEA based on HSPB1 (Hsa)
- hsp90aa1.L (heat shock protein 90kDa alpha family class A member 1 L homeolog): marker via orthology, IEA based on HSP90AA1 (Hsa)
- ciita.S (class II, major histocompatibility complex, transactivator S homeolog): implicated via orthology, IEA based on CIITA (Hsa)
- ptgs2.S (prostaglandin-endoperoxide synthase 2S homeolog): implicated via orthology, IEA based on PTGS2 (Hsa)
- edn1.L (endothelin 1 L homeolog): implicated via orthology, IEA based on EDN1 (Hsa)
- il10.L (interleukin 10 L homeolog): implicated via orthology, IEA based on IL10 (Hsa)
- tyms.L (thymidylate synthetase L homeolog): implicated via orthology, IEA based on TYMS (Hsa)
- adamts5.S (ADAM metallopeptidase with thrombospondin type 1 motif 5 S homeolog): marker via orthology, IEA based on ADAMTS5 (Hsa)
- vdr.L (vitamin D receptor L homeolog): implicated via orthology, IEA based on VDR (Hsa)
- ccn1.L (cellular communication network factor 1 L homeolog): marker via orthology, IEA based on CCN1 (Hsa)
- grk6.L (G protein-coupled receptor kinase 6 L homeolog): marker via orthology, IEA based on GRK6 (Hsa)
- epas1.L (endothelial PAS domain protein 1 L homeolog): marker via orthology, IEA based on EPAS1 (Hsa)
- mthfr.S (methylenetetrahydrofolate reductase (NAD(P)H) S homeolog): implicated via orthology, IEA based on MTHFR (Hsa)
- ca2.S (carbonic anhydrase 2 S homeolog): implicated via orthology, IEA based on CA2 (Hsa)
- stat3.L (signal transducer and activator of transcription 3 gene 1 L homeolog): implicated via orthology, IEA based on STAT3 (Hsa)
- mmp9.2.S (matrix metallopeptidase 9 gene 2 S homeolog): marker via orthology, IEA based on MMP9 (Hsa)
- kif5a.L (kinesin family member 5A L homeolog): implicated via orthology, IEA based on KIF5A (Hsa)
- oprm1.L (opioid receptor, mu 1 L homeolog): implicated via orthology, IEA based on OPRM1 (Hsa)
- vim.L (vimentin L homeolog): implicated via orthology, IEA based on VIM (Hsa)
- epas1.S (endothelial PAS domain protein 1 S homeolog): marker via orthology, IEA based on EPAS1 (Hsa)
- tnfrsf1a.S (TNF receptor superfamily member 1A S homeolog): implicated via orthology, IEA based on TNFRSF1A (Hsa)
- slc22a4.S (solute carrier family 22 (organic cation/zwitterion transporter), member 4 S homeolog): implicated via orthology, IEA based on SLC22A4 (Hsa)
- crp.L (C-reactive protein, pentraxin-related L homeolog): marker via orthology, IEA based on CRP (Hsa)
- pik3r1.L (phosphoinositide-3-kinase regulatory subunit 1 L homeolog): marker via orthology, IEA based on PIK3R1 (Hsa)
- tab2.S (TGF-beta activated kinase 1 (MAP3K7) binding protein 2 S homeolog): marker via orthology, IEA based on TAB2 (Hsa)
- cebpb.S (CCAAT enhancer binding protein beta S homeolog): marker via orthology, IEA based on CEBPB (Hsa)
- irf5.S (interferon regulatory factor 5 S homeolog): implicated via orthology, IEA based on IRF5 (Hsa)
- ca1.L (carbonic anhydrase I L homeolog): implicated via orthology, IEA based on CA1 (Hsa)
- tab3.S (TGF-beta activated kinase 1 (MAP3K7) binding protein 3 S homeolog): marker via orthology, IEA based on TAB3 (Hsa)
- npsr1.L (neuropeptide S receptor 1 L homeolog): implicated via orthology, IEA based on NPSR1 (Hsa)
- tnfrsf1a.L (TNF receptor superfamily member 1A L homeolog): implicated via orthology, IEA based on TNFRSF1A (Hsa)
- il1b.S (interleukin 1 beta S homeolog): marker via orthology, IEA based on IL1B (Hsa)
- hif1a.S (hypoxia inducible factor 1 subunit alpha S homeolog): marker via orthology, IEA based on HIF1A (Hsa)
- ncf2.L (neutrophil cytosolic factor 2 L homeolog): implicated via orthology, IEA based on NCF2 (Hsa)
- hspb1.L (heat shock protein family B (small) member 1 L homeolog): marker via orthology, IEA based on HSPB1 (Hsa)
- sema3c.S (semaphorin 3C S homeolog): marker via orthology, IEA based on SEMA3C (Hsa)
- fas.S (Fas cell surface death receptor S homeolog): implicated via orthology, IEA based on FAS (Hsa)
- cxcr3.L (C-X-C motif chemokine receptor 3 L homeolog): marker via orthology, IEA based on CXCR3 (Hsa)
- bglap.S (bone gamma-carboxyglutamate protein S homeolog): marker via orthology, IEA based on BGLAP (Hsa)
- crp.2.L (C-reactive protein, pentraxin-related, gene 2 L homeolog): marker via orthology, IEA based on CRP (Hsa)
- clec16a.S (C-type lectin domain family 16 member A S homeolog): implicated via orthology, IEA based on CLEC16A (Hsa)
- vim.S (vimentin S homeolog): implicated via orthology, IEA based on VIM (Hsa)
- vdr.S (vitamin D receptor S homeolog): implicated via orthology, IEA based on VDR (Hsa)
- sema3c.L (semaphorin 3C L homeolog): marker via orthology, IEA based on SEMA3C (Hsa)
- notch4.S (notch 4 S homeolog): marker via orthology, IEA based on NOTCH4 (Hsa)

Further genes annotated to more specific terms (40):
apoe.L, apoe.S, bdnf.L, bdnf.S, cd40lg.L, cd40lg.S, ctla4.L, ctla4.S, cyp1a1.L, cyp1a1.S, gdnf.L, gdnf.S, hnrnph1.L, hnrnph1.S, il18.L, il18.S, il6.L, il6.S, il6r.L, il6r.S, lacc1.L, lta.L, lta.S, mbl2.L, mif.L,
muc5ac.L, muc5ac.S, nefl.L, nefl.S, selp.L, selp.S, sh2d2a.L, sh2d2a.S, slc26a2.2.L, slc26a2.2.S, slc26a2.L, slc26a2.S, stat4.L, txlna.L, txlna.S

Disease: rheumatoid arthritis
An arthritis that is an autoimmune disease which attacks healthy cells and tissue located in joint.
Identifier: DOID:7148
Synonyms: atrophic arthritis; RA; rheumatic arthritis or polyarthritis
Parent terms: is a rheumatic disease; is a primary immunodeficiency disease; is a arthritis
Child terms with annotated genes: Sjogren's syndrome (53); adult-onset Still's disease (4); systemic juvenile rheumatoid arthritis (26)
